TP63 (tumor protein p63) (part 1 of 5)
Homo sapiens, TFLink, small- and large-scale evidence

Targets (15722):
A1BG, A2ML1, A4GALT, AAAS, AACS, AADACL2, AADAT, AAGAB, AAK1, AAMDC, AAMP, AANAT, AAR2, AARD, AARS1, AARS2, AARSD1, AASDH, AASDHPPT, AASS, AATF, ABAT, ABCA1, ABCA10, ABCA12,
ABCA13, ABCA2, ABCA3, ABCA4, ABCA5, ABCA6, ABCA7, ABCA8, ABCA9, ABCB1, ABCB10, ABCB4, ABCB5, ABCB6, ABCB7, ABCB8, ABCB9, ABCC1, ABCC10, ABCC11, ABCC12, ABCC3, ABCC4, ABCC5, ABCC6,
ABCC8, ABCD1, ABCD3, ABCD4, ABCE1, ABCF1, ABCF2, ABCF3, ABCG1, ABCG2, ABCG4, ABCG5, ABCG8, ABHD1, ABHD10, ABHD11, ABHD12, ABHD12B, ABHD13, ABHD14A, ABHD14A-ACY1, ABHD14B, ABHD15, ABHD16A, ABHD16B,
ABHD17A, ABHD17B, ABHD17C, ABHD18, ABHD2, ABHD3, ABHD4, ABHD5, ABHD6, ABHD8, ABI2, ABI3, ABI3BP, ABITRAM, ABL1, ABL2, ABLIM1, ABLIM2, ABLIM3, ABR, ABRACL, ABRAXAS1, ABRAXAS2, ABT1, ABTB1,
ABTB2, ABTB3, ACAA1, ACAA2, ACACA, ACACB, ACAD10, ACAD11, ACAD8, ACAD9, ACADL, ACADM, ACADS, ACADSB, ACADVL, ACAN, ACAP1, ACAP2, ACAP3, ACAT1, ACAT2, ACBD3, ACBD4, ACBD5, ACBD7,
ACCS, ACD, ACE, ACE2, ACER1, ACER2, ACER3, ACHE, ACIN1, ACKR2, ACKR3, ACKR4, ACLY, ACO1, ACO2, ACOT1, ACOT11, ACOT12, ACOT13, ACOT2, ACOT6, ACOT7, ACOT8, ACOT9, ACOX1,
ACOX2, ACOX3, ACOXL, ACP1, ACP2, ACP4, ACP5, ACP6, ACP7, ACRBP, ACRV1, ACSBG1, ACSBG2, ACSF2, ACSF3, ACSL1, ACSL3, ACSL4, ACSL5, ACSL6, ACSM1, ACSM2B, ACSM5, ACSS1, ACSS2,
ACSS3, ACTA1, ACTA2, ACTB, ACTBL2, ACTG1, ACTG2, ACTL6A, ACTL6B, ACTL8, ACTMAP, ACTN1, ACTN2, ACTN3, ACTN4, ACTR10, ACTR1A, ACTR1B, ACTR2, ACTR3, ACTR3B, ACTR3C, ACTR5, ACTR6, ACTR8,
ACVR1, ACVR1B, ACVR1C, ACVR2A, ACVR2B, ACVRL1, ACY1, ACY3, ACYP1, ACYP2, ADA, ADA2, ADAD1, ADAD2, ADAM10, ADAM11, ADAM12, ADAM15, ADAM17, ADAM19, ADAM2, ADAM22, ADAM23, ADAM28, ADAM32,
ADAM33, ADAM8, ADAM9, ADAMTS1, ADAMTS10, ADAMTS13, ADAMTS14, ADAMTS15, ADAMTS16, ADAMTS17, ADAMTS18, ADAMTS19, ADAMTS2, ADAMTS20, ADAMTS3, ADAMTS4, ADAMTS5, ADAMTS6, ADAMTS7, ADAMTS9, ADAMTSL1, ADAMTSL2, ADAMTSL3, ADAMTSL4, ADAMTSL5,
ADAP1, ADAP2, ADAR, ADARB1, ADARB2, ADAT1, ADAT2, ADAT3, ADCK1, ADCK2, ADCK5, ADCY1, ADCY2, ADCY3, ADCY4, ADCY5, ADCY6, ADCY7, ADCY9, ADCYAP1, ADCYAP1R1, ADD1, ADD2, ADD3, ADGB,
ADGRA1, ADGRA2, ADGRA3, ADGRB1, ADGRB2, ADGRB3, ADGRD1, ADGRD2, ADGRE2, ADGRE3, ADGRE5, ADGRF1, ADGRF3, ADGRF4, ADGRF5, ADGRG1, ADGRG2, ADGRG3, ADGRG5, ADGRG6, ADGRL1, ADGRL2, ADGRL3, ADGRV1, ADH5,
ADH6, ADH7, ADHFE1, ADI1, ADIG, ADIPOR1, ADIPOR2, ADIRF, ADISSP, ADK, ADM, ADM2, ADM5, ADNP, ADNP2, ADO, ADORA1, ADORA2A, ADORA2B, ADPGK, ADPRH, ADPRHL1, ADPRM, ADPRS, ADRA1A,
ADRA1B, ADRA1D, ADRA2A, ADRA2B, ADRA2C, ADRB1, ADRB3, ADRM1, ADSL, ADSS1, ADSS2, ADTRP, AEBP1, AEBP2, AEN, AFAP1, AFAP1L1, AFAP1L2, AFDN, AFF1, AFF2, AFF3, AFF4, AFG1L, AFG2B,
AFG3L2, AFMID, AFP, AFTPH, AGA, AGAP1, AGAP2, AGAP3, AGBL1, AGBL2, AGBL3, AGBL4, AGBL5, AGER, AGFG1, AGFG2, AGGF1, AGK, AGL, AGMAT, AGMO, AGO1, AGO2, AGO3, AGO4,
AGPAT1, AGPAT2, AGPAT3, AGPAT4, AGPAT5, AGPS, AGR2, AGR3, AGRN, AGRP, AGTPBP1, AGTR1, AGTRAP, AGXT, AHCTF1, AHCY, AHCYL1, AHCYL2, AHDC1, AHI1, AHNAK, AHNAK2, AHR, AHRR, AHSA1,
AHSA2P, AIDA, AIF1, AIF1L, AIFM1, AIFM2, AIFM3, AIG1, AIM2, AIMP1, AIMP2, AIRE, AIRIM, AJAP1, AJM1, AJUBA, AK1, AK2, AK3, AK4, AK5, AK6, AK7, AK8, AK9,
AKAP1, AKAP10, AKAP11, AKAP12, AKAP13, AKAP17A, AKAP19, AKAP3, AKAP5, AKAP6, AKAP7, AKAP8, AKAP8L, AKAP9, AKIP1, AKIRIN1, AKIRIN2, AKNA, AKNAD1, AKR1A1, AKR1B1, AKR1B10, AKR1C1, AKR1C2, AKR1C3,
AKR1D1, AKR1E2, AKR7A2, AKR7A3, AKR7L, AKT1, AKT1S1, AKT2, AKT3, AKTIP, ALAD, ALAS1, ALB, ALCAM, ALDH16A1, ALDH18A1, ALDH1A2, ALDH1A3, ALDH1B1, ALDH1L1, ALDH1L2, ALDH2, ALDH3A1, ALDH3A2, ALDH3B1,
ALDH3B2, ALDH4A1, ALDH5A1, ALDH6A1, ALDH7A1, ALDH8A1, ALDH9A1, ALDOA, ALDOC, ALG1, ALG10, ALG10B, ALG11, ALG12, ALG13, ALG1L1P, ALG2, ALG3, ALG5, ALG6, ALG8, ALG9, ALK, ALKAL1, ALKAL2,
ALKBH1, ALKBH2, ALKBH3, ALKBH4, ALKBH5, ALKBH6, ALKBH7, ALKBH8, ALLC, ALMS1, ALOX12, ALOX12B, ALOX15B, ALOX5, ALOX5AP, ALOXE3, ALPG, ALPI, ALPK1, ALPK2, ALPK3, ALPL, ALPP, ALS2, ALS2CL,
ALX1, ALX3, ALX4, ALYREF, AMACR, AMBRA1, AMD1, AMDHD1, AMDHD2, AMER1, AMER3, AMFR, AMH, AMIGO1, AMIGO2, AMMECR1, AMMECR1L, AMN, AMN1, AMOTL1, AMOTL2, AMPD1, AMPD2, AMPD3, AMPH,
AMT, AMZ1, AMZ2, ANAPC10, ANAPC11, ANAPC13, ANAPC15, ANAPC16, ANAPC2, ANAPC4, ANAPC5, ANAPC7, ANG, ANGEL1, ANGPT1, ANGPT4, ANGPTL2, ANGPTL4, ANGPTL6, ANGPTL8, ANHX, ANK1, ANK2, ANK3, ANKAR,
ANKDD1A, ANKDD1B, ANKEF1, ANKFY1, ANKH, ANKHD1, ANKHD1-EIF4EBP3, ANKIB1, ANKK1, ANKLE1, ANKLE2, ANKMY1, ANKMY2, ANKRA2, ANKRD1, ANKRD10, ANKRD11, ANKRD12, ANKRD13A, ANKRD13B, ANKRD13C-DT, ANKRD13D, ANKRD16, ANKRD17, ANKRD18A,
ANKRD18B, ANKRD2, ANKRD20A3P, ANKRD20A4P, ANKRD20A8P, ANKRD22, ANKRD23, ANKRD24, ANKRD26, ANKRD27, ANKRD28, ANKRD29, ANKRD30A, ANKRD30B, ANKRD31, ANKRD33, ANKRD33B, ANKRD34A, ANKRD34B, ANKRD35, ANKRD36, ANKRD36B, ANKRD36C, ANKRD37, ANKRD39,
ANKRD40, ANKRD40CL, ANKRD42, ANKRD44, ANKRD45, ANKRD46, ANKRD49, ANKRD50, ANKRD52, ANKRD53, ANKRD54, ANKRD55, ANKRD6, ANKRD60, ANKRD61, ANKRD62, ANKRD63, ANKRD65, ANKRD7, ANKRD9, ANKS1A, ANKS1B, ANKS3, ANKS6, ANKUB1,
ANKZF1, ANLN, ANO1, ANO10, ANO2, ANO3, ANO4, ANO5, ANO6, ANO7, ANO8, ANO9, ANOS1, ANP32A, ANP32B, ANP32E, ANPEP, ANTKMT, ANTXR1, ANTXR2, ANTXRL, ANXA1, ANXA11, ANXA13, ANXA2,
ANXA2R, ANXA3, ANXA4, ANXA5, ANXA6, ANXA7, ANXA8, ANXA8L1, ANXA9, AOC1, AOPEP, AOX1, AP1AR, AP1B1, AP1G1, AP1G2, AP1M1, AP1M2, AP1S1, AP1S2, AP1S3, AP2A1, AP2A2, AP2B1, AP2M1,
AP2S1, AP3B1, AP3B2, AP3D1, AP3M1, AP3M2, AP3S1, AP3S2, AP4B1, AP4E1, AP4M1, AP4S1, AP5B1, AP5M1, AP5S1, AP5Z1, APAF1, APBA1, APBA2, APBA3, APBB1, APBB1IP, APBB2, APBB3, APC,
APC2, APCDD1, APCDD1L, APEH, APEX1, APH1A, APH1B, API5, APIP, APLF, APLN, APLNR, APLP1, APLP2, APMAP, APOA1, APOA5, APOBEC2, APOBEC3A, APOBEC3B, APOBEC3C, APOBEC3D, APOBEC3G, APOBEC3H, APOBEC4,
APOC2, APOC3, APOC4, APOD, APOE, APOL2, APOL3, APOLD1, APOM, APOO, APP, APPBP2, APPL1, APPL2, APRT, APTX, AQP1, AQP10, AQP3, AQP4, AQP5, AQP6, AQP7, AQP9, AQR,
AR, ARAF, ARAP1, ARAP2, ARAP3, ARB2A, ARCN1, AREG, AREL1, ARF1, ARF3, ARF4, ARF5, ARF6, ARFGAP1, ARFGAP2, ARFGAP3, ARFGEF1, ARFGEF2, ARFGEF3, ARFIP1, ARFIP2, ARFRP1, ARG1, ARG2,
ARGLU1, ARHGAP1, ARHGAP10, ARHGAP11B, ARHGAP12, ARHGAP15, ARHGAP17, ARHGAP18, ARHGAP19, ARHGAP20, ARHGAP21, ARHGAP22, ARHGAP23, ARHGAP24, ARHGAP25, ARHGAP26, ARHGAP27, ARHGAP28, ARHGAP29, ARHGAP30, ARHGAP31, ARHGAP32, ARHGAP33, ARHGAP35, ARHGAP36,
ARHGAP39, ARHGAP4, ARHGAP40, ARHGAP42, ARHGAP44, ARHGAP45, ARHGAP5, ARHGAP6, ARHGAP8, ARHGAP9, ARHGDIA, ARHGDIB, ARHGDIG, ARHGEF1, ARHGEF10, ARHGEF10L, ARHGEF11, ARHGEF12, ARHGEF15, ARHGEF16, ARHGEF17, ARHGEF18, ARHGEF19, ARHGEF2, ARHGEF25,
ARHGEF26, ARHGEF28, ARHGEF3, ARHGEF33, ARHGEF37, ARHGEF38, ARHGEF39, ARHGEF4, ARHGEF40, ARHGEF6, ARHGEF7, ARHGEF9, ARID1A, ARID1B, ARID2, ARID3A, ARID3B, ARID3C, ARID4A, ARID4B, ARID5A, ARID5B, ARIH1, ARIH2, ARIH2OS,
ARK2C, ARK2N, ARL1, ARL10, ARL11, ARL14, ARL14EP, ARL15, ARL16, ARL2, ARL2-SNX15, ARL2BP, ARL3, ARL4A, ARL4C, ARL4D, ARL5A, ARL5B, ARL5C, ARL6, ARL6IP1, ARL6IP4, ARL6IP5, ARL6IP6, ARL8A,
ARL8B, ARLN, ARMC10, ARMC12, ARMC2, ARMC3, ARMC5, ARMC6, ARMC7, ARMC8, ARMC9, ARMCX1, ARMCX3, ARMCX4, ARMCX6, ARMH1, ARMH3, ARMH4, ARNT, ARNT2, ARPC1A, ARPC1B, ARPC2, ARPC3, ARPC4,
ARPC4-TTLL3, ARPC5, ARPC5L, ARPIN, ARPIN-AP3S2, ARPP19, ARPP21, ARRB1, ARRB2, ARRDC1, ARRDC2, ARRDC3, ARRDC4, ARSA, ARSB, ARSD, ARSF, ARSG, ARSI, ARSJ, ARSK, ARSL, ART1, ART3, ART4,
ART5, ARTN, ARV1, ARVCF, ARX, AS3MT, ASAH1, ASAH2B, ASAP1, ASAP2, ASAP3, ASB1, ASB10, ASB16, ASB18, ASB2, ASB3, ASB4, ASB5, ASB6, ASB7, ASB8, ASB9, ASCC1, ASCC2,
ASCC3, ASCL1, ASCL2, ASCL4, ASCL5, ASDURF, ASF1A, ASF1B, ASGR1, ASGR2, ASH1L, ASH2L, ASIC1, ASIC2, ASIC3, ASIC4, ASL, ASMTL, ASNS, ASNSD1, ASPA, ASPDH, ASPG, ASPH, ASPHD1,
ASPHD2, ASPM, ASPNAT, ASPSCR1, ASRGL1, ASS1, ASTE1, ASTL, ASTN1, ASTN2, ASXL1, ASXL2, ASXL3, ASZ1, ATAD1, ATAD2, ATAD2B, ATAD3A, ATAD3B, ATAD3C, ATAD5, ATAT1, ATCAY, ATE1, ATF1,
ATF2, ATF3, ATF4, ATF5, ATF6, ATF6B, ATF7, ATF7-NPFF, ATF7IP, ATF7IP2, ATG10, ATG101, ATG12, ATG13, ATG14, ATG16L1, ATG16L2, ATG2A, ATG2B, ATG3, ATG4A, ATG4B, ATG4C, ATG4D, ATG5,
ATG7, ATG9A, ATG9B, ATIC, ATL1, ATL2, ATL3, ATM, ATMIN, ATN1, ATOH1, ATOH8, ATOSA, ATOSB, ATOX1, ATP10A, ATP10D, ATP11A, ATP11B, ATP11C, ATP13A1, ATP13A2, ATP13A3, ATP13A4, ATP1A1,
ATP1A3, ATP1A4, ATP1B1, ATP1B3, ATP23, ATP2A1, ATP2A2, ATP2A3, ATP2B1, ATP2B2, ATP2B4, ATP2C1, ATP2C2, ATP4A, ATP4B, ATP5F1A, ATP5F1B, ATP5F1C, ATP5F1D, ATP5F1E, ATP5IF1, ATP5MC1, ATP5MC2, ATP5MC3, ATP5ME,
ATP5MF, ATP5MF-PTCD1, ATP5MG, ATP5MJ, ATP5MK, ATP5PB, ATP5PD, ATP5PF, ATP5PO, ATP6AP1L, ATP6AP2, ATP6V0A1, ATP6V0A2, ATP6V0A4, ATP6V0B, ATP6V0C, ATP6V0D1, ATP6V0D2, ATP6V0E1, ATP6V0E2, ATP6V1A, ATP6V1B1, ATP6V1B2, ATP6V1C1, ATP6V1C2,
ATP6V1E1, ATP6V1E2, ATP6V1F, ATP6V1G1, ATP6V1G2, ATP6V1G2-DDX39B, ATP6V1H, ATP7A, ATP7B, ATP8A1, ATP8A2, ATP8B1, ATP8B2, ATP8B3, ATP8B4, ATP9A, ATP9B, ATPAF1, ATPAF2, ATPSCKMT, ATR, ATRAID, ATRIP, ATRN, ATRNL1,
ATXN1, ATXN10, ATXN1L, ATXN2, ATXN2L, ATXN3, ATXN7, ATXN7L1, ATXN7L2, ATXN7L3, ATXN7L3B, AUH, AUNIP, AUP1, AURKA, AURKAIP1, AURKB, AURKC, AUTS2, AVEN, AVIL, AVL9, AVP, AVPI1, AVPR1A,
AVPR1B, AVPR2, AXDND1, AXIN1, AXIN2, AXL, AZGP1, AZI2, AZIN1, AZIN2, AZU1, B2M, B3GALNT1, B3GALNT2, B3GALT4, B3GALT5, B3GALT6, B3GAT1, B3GAT2, B3GAT3, B3GLCT, B3GNT2, B3GNT3, B3GNT4, B3GNT5,
B3GNT7, B3GNT8, B4GALNT1, B4GALNT3, B4GALNT4, B4GALT1, B4GALT2, B4GALT3, B4GALT4, B4GALT5, B4GALT6, B4GALT7, B4GAT1, B9D1, B9D2, BAALC, BABAM1, BABAM2, BACE1, BACE2, BACH1, BACH2, BAD, BAG1, BAG2,
BAG3, BAG4, BAG5, BAG6, BAHCC1, BAHD1, BAIAP2, BAIAP2L1, BAIAP2L2, BAIAP3, BAK1, BAMBI, BANF1, BANF2, BANK1, BANP, BAP1, BAP18, BARD1, BARHL1, BARHL2, BARX1, BARX2, BASP1, BATF2,
BATF3, BAX, BAZ1A, BAZ1B, BAZ2A, BAZ2B, BBC3, BBIP1, BBLN, BBOF1, BBOX1, BBS1, BBS10, BBS2, BBS4, BBS5, BBS7, BBS9, BBX, BCAM, BCAN, BCAP29, BCAP31, BCAR1, BCAR3,
BCAS1, BCAS2, BCAS3, BCAS4, BCAT1, BCAT2, BCCIP, BCDIN3D, BCHE, BCKDHA, BCKDHB, BCKDK, BCL10, BCL11A, BCL11B, BCL2, BCL2A1, BCL2L1, BCL2L10, BCL2L11, BCL2L12, BCL2L13, BCL2L14, BCL2L2, BCL3,
BCL6, BCL6B, BCL7A, BCL7B, BCL7C, BCL9, BCL9L, BCLAF1, BCO1, BCO2, BCOR, BCORL1, BCR, BCS1L, BDH1, BDH2, BDKRB1, BDKRB2, BDNF, BDP1, BEAN1, BECN1, BEGAIN, BEND2, BEND3,
BEND4, BEND6, BEND7, BEST1, BEST2, BEST3, BET1, BET1L, BEX1, BEX4, BFAR, BFSP1, BFSP2, BGLAP, BGN, BHLHA15, BHLHA9, BHLHE22, BHLHE23, BHLHE40, BHLHE41, BHMT2, BICD1, BICD2, BICDL1,
BICDL2, BICRA, BICRAL, BID, BIK, BIN1, BIN2, BIN3, BIRC2, BIRC3, BIRC5, BIRC6, BIRC7, BIVM, BKGD, BLACE, BLCAP, BLK, BLM, BLMH, BLNK, BLOC1S1, BLOC1S2, BLOC1S3, BLOC1S4,
BLOC1S5, BLOC1S5-TXNDC5, BLOC1S6, BLTP1, BLTP2, BLTP3A, BLTP3B, BLVRA, BLVRB, BMAL1, BMAL2, BMERB1, BMF, BMI1, BMP1, BMP2, BMP2K, BMP3, BMP4, BMP5, BMP6, BMP7, BMP8A, BMP8B, BMPER,
BMPR1A, BMPR1B, BMPR2, BMS1, BMX, BNC1, BNC2, BNIP1, BNIP2, BNIP3, BNIP3L, BNIPL, BOC, BOD1, BOD1L1, BOLA1, BOLA3, BOLL, BOP1, BORA, BORCS5, BORCS7, BORCS7-ASMT, BORCS8, BPGM,
BPHL, BPI, BPIFA2, BPIFB1, BPIFB4, BPIFB6, BPIFC, BPNT1, BPNT2, BPTF, BRAF, BRAP, BRAT1, BRCA1, BRCA2, BRCC3, BRD1, BRD10, BRD2, BRD3, BRD3OS, BRD4, BRD7, BRD8, BRD9,
BRDT, BRF1, BRF2, BRI3, BRI3BP, BRICD5, BRINP1, BRINP2, BRINP3, BRIX1, BRK1, BRME1, BRMS1, BRMS1L, BROX, BRPF1, BRPF3, BRSK1, BRSK2, BRWD1, BRWD3, BSCL2, BSDC1, BSG, BSN,
BSND, BSPRY, BST1, BST2, BSX, BTAF1, BTBD1, BTBD10, BTBD16, BTBD17, BTBD19, BTBD2, BTBD3, BTBD6, BTBD7, BTBD8, BTBD9, BTC, BTD, BTF3, BTF3L4, BTG1, BTG2, BTG3, BTG4,
BTK, BTN2A1, BTN2A2, BTN3A2, BTN3A3, BTNL8, BTNL9, BTRC, BUB1, BUB1B, BUB3, BUD13, BUD23, BUD31, BYSL, BZW1, BZW2, C10orf105, C10orf120, C10orf143, C10orf53, C10orf67, C10orf90, C11orf16, C11orf21,
C11orf24, C11orf52, C11orf65, C11orf68, C11orf71, C11orf91, C11orf96, C11orf97, C11orf98, C12orf56, C12orf57, C12orf60, C12orf76, C13orf46, C14orf119, C14orf132, C14orf180, C14orf39, C14orf93, C15orf40, C15orf61, C15orf62, C16orf46, C16orf54, C16orf86,
C16orf89, C16orf95, C16orf96, C17orf100, C17orf107, C17orf113, C17orf58, C17orf67, C17orf75, C18orf21, C18orf32, C18orf54, C18orf63, C19orf12, C19orf25, C19orf33, C19orf38, C19orf44, C19orf47, C19orf48P, C19orf53, C19orf67, C19orf73, C19orf81, C19orf84,
C19orf85, C1GALT1, C1GALT1C1, C1GALT1C1L, C1orf105, C1orf116, C1orf122, C1orf141, C1orf146, C1orf159, C1orf167, C1orf174, C1orf198, C1orf21, C1orf210, C1orf216, C1orf226, C1orf232, C1orf35, C1orf50, C1orf52, C1orf53, C1orf54, C1orf56, C1orf74,
C1orf87, C1orf94, C1QBP, C1QC, C1QL1, C1QL3, C1QL4, C1QTNF1, C1QTNF12, C1QTNF2, C1QTNF3-AMACR, C1QTNF4, C1QTNF6, C1QTNF8, C1QTNF9, C1QTNF9B, C1R, C1RL, C1S, C2, C20orf141, C20orf144, C20orf204, C21orf58, C21orf91,
C22orf15, C22orf23, C22orf31, C22orf39, C22orf46P, C2CD2, C2CD2L, C2CD3, C2CD4A, C2CD4C, C2CD5, C2orf15, C2orf42, C2orf68, C2orf69, C2orf72, C2orf76, C2orf81, C2orf92, C3, C3AR1, C3orf18, C3orf38, C3orf52, C3orf62,
C3orf70, C3orf80, C3orf86P, C4A, C4BPB, C4orf17, C4orf33, C4orf36, C4orf46, C4orf54, C5AR1, C5AR2, C5orf24, C5orf46, C5orf47, C5orf63, C5orf67, C6, C6orf120, C6orf132, C6orf136, C6orf141, C6orf47, C6orf62, C6orf89,
C7orf25, C7orf57, C8G, C8orf33, C8orf34, C8orf44, C8orf48, C8orf58, C8orf74, C8orf76, C8orf82, C8orf88, C9, C9orf40, C9orf43, C9orf50, C9orf72, C9orf78, C9orf85, CA10, CA11, CA12, CA13, CA14, CA2,
CA4, CA5B, CA7, CA9, CAAP1, CAB39, CAB39L, CABCOCO1, CABIN1, CABLES1, CABLES2, CABP1, CABP2, CABP4, CABP5, CABP7, CABYR, CACFD1, CACHD1, CACNA1A, CACNA1B, CACNA1C, CACNA1D, CACNA1E, CACNA1F,
CACNA1G, CACNA1H, CACNA1I, CACNA1S, CACNA2D1, CACNA2D2, CACNA2D3, CACNA2D4, CACNB1, CACNB2, CACNB3, CACNB4, CACNG1, CACNG2, CACNG5, CACNG6, CACNG7, CACNG8, CACTIN, CACUL1, CACYBP, CAD, CADM1, CADM2, CADM3,
CADM4, CADPS, CADPS2, CAGE1, CALB1, CALCA, CALCB, CALCOCO1, CALCOCO2, CALCR, CALCRL, CALD1, CALHM1, CALHM2, CALHM3, CALHM4, CALHM5, CALHM6, CALM1, CALM2, CALM3, CALML3, CALML4, CALML5, CALML6,
CALN1, CALR, CALR3, CALU, CAMK1, CAMK1D, CAMK2A, CAMK2B, CAMK2D, CAMK2G, CAMK2N1, CAMK2N2, CAMK4, CAMKK1, CAMKK2, CAMKMT, CAMLG, CAMP, CAMSAP1, CAMSAP2, CAMSAP3, CAMTA1, CAMTA2, CAND1, CAND2,
CANT1, CANX, CAP1, CAP2, CAPG, CAPN1, CAPN10, CAPN11, CAPN12, CAPN14, CAPN15, CAPN2, CAPN3, CAPN5, CAPN7, CAPN8, CAPN9, CAPNS1, CAPRIN1, CAPRIN2, CAPS, CAPS2, CAPZA1, CAPZA2, CAPZB,
CARD10, CARD11, CARD14, CARD16, CARD17P, CARD18, CARD19, CARD6, CARD8, CARD9, CARF, CARHSP1, CARINH, CARM1, CARMIL1, CARMIL2, CARMIL3, CARNMT1, CARNS1, CARS1, CARS2, CASC3, CASD1, CASK, CASKIN1,
CASKIN2, CASP1, CASP14, CASP2, CASP3, CASP4, CASP6, CASP7, CASP8, CASP9, CASQ1, CASQ2, CASR, CAST, CASTOR1, CASTOR2, CASTOR3P, CASZ1, CAT, CATIP, CATSPER1, CATSPER2, CATSPER4, CATSPERD, CATSPERE,
CATSPERG, CATSPERQ, CATSPERT, CATSPERZ, CAV1, CAV2, CAVIN1, CAVIN2, CAVIN3, CAVIN4, CBARP, CBFA2T2, CBFA2T3, CBFB, CBL, CBLB, CBLC, CBLL1, CBLN1, CBLN2, CBLN3, CBR1, CBR3, CBR4, CBX1,
CBX2, CBX3, CBX4, CBX5, CBX6, CBX7, CBX8, CBY1, CBY3, CC2D1A, CC2D1B, CC2D2A, CC2D2B, CCAR1, CCAR2, CCBE1, CCDC102A, CCDC102B, CCDC106, CCDC107, CCDC110, CCDC112, CCDC116, CCDC117, CCDC12,
CCDC120, CCDC121, CCDC122, CCDC124, CCDC125, CCDC126, CCDC127, CCDC13, CCDC134, CCDC136, CCDC137, CCDC138, CCDC14, CCDC140, CCDC142, CCDC144A, CCDC144NL, CCDC146, CCDC148, CCDC149, CCDC150, CCDC154, CCDC157, CCDC158, CCDC159,
CCDC163, CCDC166, CCDC167, CCDC169, CCDC17, CCDC171, CCDC174, CCDC175, CCDC177, CCDC178, CCDC18, CCDC180, CCDC181, CCDC183, CCDC186, CCDC187, CCDC188, CCDC190, CCDC191, CCDC192, CCDC22, CCDC24, CCDC25, CCDC28A, CCDC28A-AS1,
CCDC28B, CCDC3, CCDC30, CCDC32, CCDC33, CCDC34, CCDC38, CCDC39, CCDC40, CCDC42, CCDC43, CCDC47, CCDC51, CCDC57, CCDC59, CCDC6, CCDC60, CCDC61, CCDC62, CCDC63, CCDC66, CCDC68, CCDC69, CCDC7, CCDC71,
CCDC71L, CCDC77, CCDC78, CCDC8, CCDC80, CCDC81, CCDC82, CCDC83, CCDC85A, CCDC85B, CCDC85C, CCDC86, CCDC87, CCDC88A, CCDC88B, CCDC88C, CCDC9, CCDC90B, CCDC91, CCDC92, CCDC93, CCDC97, CCDC9B, CCER1, CCER2,
CCHCR1, CCK, CCKBR, CCL15, CCL16, CCL17, CCL18, CCL2, CCL20, CCL24, CCL26, CCL27, CCL28, CCL3, CCL7, CCM2, CCM2L, CCN1, CCN2, CCN3, CCN4, CCN5, CCN6, CCNA1, CCNA2,
CCNB1, CCNB1IP1, CCNB2, CCNC, CCND1, CCND2, CCND3, CCNDBP1, CCNE1, CCNE2, CCNF, CCNG1, CCNG2, CCNH, CCNI, CCNI2, CCNJ, CCNJL, CCNK, CCNL1, CCNL2, CCNO, CCNP, CCNQ, CCNT1,
CCNT2, CCNY, CCNYL1, CCP110, CCPG1, CCR10, CCR2, CCR3, CCR5, CCR6, CCS, CCSAP, CCSER1, CCSER2, CCT2, CCT3, CCT4, CCT5, CCT6A, CCT6B, CCT7, CCT8, CD109, CD151, CD163,
CD163L1, CD164, CD164L2, CD177, CD19, CD200, CD22, CD24, CD247, CD248, CD274, CD276, CD28, CD2AP, CD2BP2, CD300A, CD300LG, CD302, CD320, CD34, CD36, CD37, CD3D, CD3G, CD4,
CD44, CD46, CD47, CD48, CD55, CD58, CD59, CD6, CD63, CD68, CD7, CD70, CD72, CD79A, CD79B, CD81, CD82, CD83, CD86, CD9, CD93, CD99, CD99L2, CDA, CDADC1,
CDAN1, CDC123, CDC14A, CDC14B, CDC16, CDC20, CDC20B, CDC23, CDC25A, CDC25B, CDC25C, CDC26, CDC27, CDC34, CDC37, CDC37L1, CDC40, CDC42, CDC42BPA, CDC42BPB, CDC42BPG, CDC42EP1, CDC42EP2, CDC42EP3, CDC42EP4,
CDC42EP5, CDC42SE1, CDC42SE2, CDC45, CDC50A, CDC6, CDC7, CDC73, CDCA2, CDCA3, CDCA4, CDCA5, CDCA7, CDCA7L, CDCA8, CDCP1, CDH1, CDH11, CDH13, CDH15, CDH16, CDH18, CDH2, CDH20, CDH22,
CDH23, CDH24, CDH3, CDH4, CDH5, CDH6, CDH8, CDHR1, CDHR2, CDHR3, CDHR4, CDHR5, CDIN1, CDIP1, CDIPT, CDK1, CDK10, CDK11A, CDK11B, CDK12, CDK13, CDK14, CDK15, CDK16, CDK17,
CDK18, CDK19, CDK2, CDK20, CDK2AP1, CDK2AP2, CDK3, CDK4, CDK5, CDK5R1, CDK5R2, CDK5RAP1, CDK5RAP2, CDK5RAP3, CDK6, CDK7, CDK8, CDK9, CDKAL1, CDKL1, CDKL2, CDKL3, CDKL5, CDKN1A, CDKN1B,
CDKN1C, CDKN2A, CDKN2AIP, CDKN2B, CDKN2C, CDKN2D, CDNF, CDO1, CDON, CDPF1, CDR2, CDR2L, CDRT4, CDS1, CDS2, CDT1, CDV3, CDX1, CDX2, CDYL, CDYL2, CEACAM1, CEACAM16, CEACAM19, CEACAM20,
CEACAM7, CEACAM8, CEBPA, CEBPB, CEBPE, CEBPG, CEBPZ, CEBPZOS, CECR2, CEL, CELA3A, CELA3B, CELF1, CELF2, CELF3, CELF4, CELF5, CELF6, CELSR1, CELSR2, CELSR3, CEMIP, CEMIP2, CEMP1, CENATAC,
CEND1, CENPA, CENPB, CENPBD1P, CENPC, CENPE, CENPH, CENPI, CENPL, CENPM, CENPN, CENPO, CENPP, CENPQ, CENPS, CENPS-CORT, CENPT, CENPU, CENPV, CENPW, CENPX, CEP104, CEP112, CEP120, CEP126,
CEP128, CEP131, CEP135, CEP15, CEP152, CEP162, CEP164, CEP170, CEP170B, CEP19, CEP192, CEP20, CEP250, CEP290, CEP295, CEP295NL, CEP350, CEP41, CEP43, CEP44, CEP55, CEP57, CEP57L1, CEP63, CEP68,
CEP70, CEP72, CEP76, CEP78, CEP83, CEP85, CEP85L, CEP89, CEP95, CEPT1, CERCAM, CERK, CERKL, CERS1, CERS2, CERS3, CERS4, CERS5, CERS6, CERT1, CES1, CES2, CES3, CES4A, CES5A,
CETN1, CETN2, CETN3, CETP, CFAP100, CFAP107, CFAP119, CFAP144, CFAP157, CFAP184, CFAP20, CFAP206, CFAP20DC, CFAP210, CFAP221, CFAP251, CFAP276, CFAP298, CFAP298-TCP10L, CFAP300, CFAP36, CFAP410, CFAP418, CFAP43, CFAP44,
CFAP45, CFAP46, CFAP52, CFAP53, CFAP54, CFAP58, CFAP61, CFAP65, CFAP68, CFAP69, CFAP70, CFAP73, CFAP74, CFAP77, CFAP90, CFAP91, CFAP92, CFAP96, CFAP97, CFAP97D1, CFAP97D2, CFAP99, CFB, CFD, CFDP1,
CFH, CFI, CFL1, CFL2, CFLAR, CFP, CGAS, CGB7, CGGBP1, CGN, CGNL1, CGREF1, CGRRF1, CH25H, CHAC1, CHAD, CHADL, CHAF1A, CHAF1B, CHAMP1, CHAT, CHCHD1, CHCHD10, CHCHD2, CHCHD3,
CHCHD4, CHCHD5, CHCHD6, CHCHD7, CHCT1, CHD1, CHD1L, CHD2, CHD3, CHD4, CHD5, CHD6, CHD7, CHD8, CHD9, CHDH, CHEK1, CHEK2, CHERP, CHFR, CHGA, CHGB, CHI3L1, CHI3L2, CHIC1,
CHIC2, CHID1, CHIT1, CHKA, CHKB, CHKB-CPT1B, CHL1, CHLSN, CHML, CHMP1A, CHMP1B, CHMP2A, CHMP2B, CHMP3, CHMP4A, CHMP4B, CHMP4C, CHMP5, CHMP6, CHMP7, CHN1, CHN2, CHODL, CHP1, CHP2,
CHPF, CHPF2, CHPT1, CHRAC1, CHRD, CHRDL1, CHRDL2, CHRM1, CHRM2, CHRM3, CHRM4, CHRNA1, CHRNA2, CHRNA3, CHRNA4, CHRNA5, CHRNA6, CHRNA7, CHRNA9, CHRNB1, CHRNB2, CHRNB4, CHRND, CHRNE, CHRNG,
CHST1, CHST10, CHST11, CHST12, CHST13, CHST14, CHST15, CHST3, CHST4, CHST5, CHST6, CHST8, CHSY1, CHSY3, CHTF18, CHTF8, CHTOP, CHUK, CIAO1, CIAO2A, CIAO2B, CIAO3, CIAPIN1, CIART, CIB1,
CIB2, CIB4, CIBAR1, CIBAR2, CIC, CIDEA, CIDEB, CIITA, CILK1, CILP, CILP2, CIMAP1A, CIMAP1B, CIMAP1C, CIMAP2, CIMAP3, CIMIP1, CIMIP2A, CIMIP2B, CIMIP2C, CIMIP4, CIMIP5, CIMIP6, CINP, CIP2A,
CIPC, CIRBP, CIROZ, CISD1, CISD2, CISD3, CISH, CIT, CITED1, CITED2, CITED4, CIZ1, CKAP2, CKAP2L, CKAP4, CKAP5, CKB, CKLF, CKLF-CMTM1, CKM, CKMT1A, CKMT2, CKS1B, CKS2, CLASP1,
CLASP2, CLASRP, CLBA1, CLCA2, CLCA4, CLCC1, CLCF1, CLCN2, CLCN3, CLCN4, CLCN5, CLCN6, CLCN7, CLCNKA, CLCNKB, CLDN1, CLDN10, CLDN11, CLDN12, CLDN15, CLDN16, CLDN18, CLDN2, CLDN20, CLDN23,
CLDN25, CLDN3, CLDN4, CLDN5, CLDN6, CLDN7, CLDN9, CLDND1, CLDND2, CLEC11A, CLEC16A, CLEC18B, CLEC19A, CLEC1A, CLEC2A, CLEC2B, CLEC2D, CLEC2L, CLEC3B, CLEC4C, CLEC4E, CLEC7A, CLEC9A, CLGN, CLHC1,
CLIC1, CLIC3, CLIC4, CLIC5, CLINT1, CLIP1, CLIP2, CLIP3, CLIP4, CLK1, CLK2, CLK3, CLK4, CLLU1-AS1, CLMB, CLMN, CLMP, CLN3, CLN5, CLN6, CLN8, CLNS1A, CLOCK, CLP1, CLPB,
CLPP, CLPS, CLPSL1, CLPSL2, CLPTM1, CLPTM1L, CLPX, CLRN1, CLRN2, CLSPN, CLSTN1, CLSTN2, CLSTN3, CLTB, CLTC, CLTCL1, CLU, CLUH, CLUL1, CLVS2, CLXN, CLYBL, CMAS, CMBL, CMC1,
CMC2, CMC4, CMIP, CMKLR2, CMPK1, CMPK2, CMSS1, CMTM1, CMTM2, CMTM3, CMTM4, CMTM5, CMTM6, CMTM7, CMTM8, CMTR1, CMTR2, CMYA5, CNBD2, CNBP, CNDP1, CNDP2, CNEP1R1, CNFN, CNGA1,
CNGA3, CNGA4, CNGB1, CNIH1, CNIH2, CNIH3, CNIH4, CNKSR1, CNKSR2, CNKSR3, CNMD, CNN1, CNN2, CNN3, CNNM2, CNNM3, CNNM4, CNOT1, CNOT10, CNOT11, CNOT12, CNOT2, CNOT3, CNOT4, CNOT6,
CNOT6L, CNOT7, CNOT8, CNOT9, CNP, CNPPD1, CNPY1, CNPY2, CNPY3, CNPY4, CNR1, CNST, CNTD1, CNTF, CNTFR, CNTLN, CNTN2, CNTN4, CNTNAP1, CNTNAP2, CNTNAP3B, CNTNAP3C, CNTNAP5, CNTRL, CNTROB,
COA1, COA3, COA4, COA5, COA6, COA7, COA8, COASY, COBL, COBLL1, COCH, COG1, COG2, COG3, COG4, COG5, COG6, COG7, COG8, COIL, COL11A1, COL11A2, COL12A1, COL13A1, COL14A1,
COL16A1, COL17A1, COL18A1, COL19A1, COL1A1, COL1A2, COL20A1, COL21A1, COL22A1, COL23A1, COL24A1, COL25A1, COL26A1, COL27A1, COL28A1, COL2A1, COL4A1, COL4A2, COL4A3, COL4A4, COL4A5, COL4A6, COL5A1, COL5A2, COL5A3,
COL6A1, COL6A2, COL6A3, COL6A5, COL7A1, COL8A1, COL8A2, COL9A1, COL9A2, COL9A3, COLEC12, COLGALT1, COLQ, COMMD1, COMMD10, COMMD2, COMMD3, COMMD3-BMI1, COMMD4, COMMD6, COMMD7, COMMD8, COMMD9, COMP, COMT,
COMTD1, COP1, COPA, COPB1, COPB2, COPE, COPG1, COPG2, COPRS, COPS2, COPS3, COPS4, COPS5, COPS6, COPS7A, COPS7B, COPS8, COPS9, COPZ1, COPZ2, COQ10A, COQ10B, COQ2, COQ4, COQ5,
COQ6, COQ7, COQ8A, COQ8B, COQ9, CORIN, CORO1A, CORO1B, CORO1C, CORO2A, CORO2B, CORO6, CORO7, CORO7-PAM16, COTL1, COX10, COX11, COX14, COX15, COX16, COX17, COX18, COX19, COX20, COX4I1,
COX4I2, COX5A, COX5B, COX6A1, COX6A2, COX6B1, COX6B2, COX6C, COX7A1, COX7A2, COX7A2L, COX7C, COX8A, COX8C, COXFA4, COXFA4L2, COXFA4L3, CP, CPA1, CPA4, CPA5, CPA6, CPAMD8, CPAP, CPB1,
CPB2, CPD, CPE, CPEB1, CPEB2, CPEB3, CPEB4, CPED1, CPLANE1, CPLANE2, CPLX1, CPLX2, CPLX3, CPM, CPNE1, CPNE2, CPNE3, CPNE4, CPNE5, CPNE6, CPNE7, CPNE8, CPOX, CPPED1, CPQ,
CPS1, CPSF1, CPSF2, CPSF3, CPSF4, CPSF4L, CPSF6, CPSF7, CPT1A, CPT1B, CPT1C, CPT2, CPTP, CPVL, CPXM2, CPZ, CR1, CR1L, CR2, CRABP1, CRABP2, CRACD, CRACDL, CRACR2A, CRACR2B,
CRADD, CRAMP1, CRAT, CRB1, CRB2, CRB3, CRBN, CRCP, CRCT1, CREB1, CREB3, CREB3L1, CREB3L2, CREB3L3, CREB3L4, CREB5, CREBBP, CREBL2, CREBRF, CREBZF, CREG1, CREG2, CRELD1, CRELD2, CREM,
CRHBP, CRHR1, CRHR2, CRIM1, CRIP1, CRIP2, CRIP3, CRIPAK, CRIPT, CRIPTO, CRISPLD1, CRISPLD2, CRK, CRKL, CRLF1, CRLF3, CRLS1, CRMP1, CRNKL1, CROCC, CROCC2, CROT, CRPPA, CRTAC1, CRTAP,
CRTC1, CRTC2, CRTC3, CRY1, CRY2, CRYAB, CRYBA1, CRYBA2, CRYBB1, CRYBB2, CRYBB3, CRYBG1, CRYBG2, CRYBG3, CRYGD, CRYGN, CRYL1, CRYM, CRYZ, CRYZL1, CS, CSAD, CSDC2, CSDE1, CSE1L,
CSF1, CSF1R, CSF2, CSF2RA, CSF2RB, CSF3, CSF3R, CSGALNACT1, CSGALNACT2, CSH1, CSH2, CSK, CSKMT, CSMD1, CSMD2, CSMD3, CSNK1A1, CSNK1D, CSNK1E, CSNK1G1, CSNK1G2, CSNK1G3, CSNK2A1, CSNK2A2, CSNK2B,
CSPG4, CSPG5, CSPP1, CSRNP1, CSRNP2, CSRP1, CSRP2, CST11, CST2, CST3, CST4, CST5, CST6, CST7, CST9, CSTA, CSTB, CSTF1, CSTF2, CSTF2T, CSTF3, CSTPP1, CT62, CTBP1, CTBP2
